Set: MAS1
Species: Homo sapiens
Database: Harmonizome dataset Pathway Commons Protein-Protein Interactions
Description: MAS1 proto-oncogene, G protein-coupled receptor. This gene encodes a class I seven-transmembrane G-protein-coupled receptor. The encoded protein is a receptor for angiotensin-(1-7) and preferentially couples to the Gq protein, activating the phospholipase C signaling pathway. The encoded protein may play a role in multiple processes including hypotension, smooth muscle relaxation and cardioprotection by mediating the effects of angiotensin-(1-7). [provided by RefSeq, May 2012] (NCBI Entrez Gene Database, 4142)
Link: http://www.ncbi.nlm.nih.gov/gene/4142
Set type: interacting protein
Association: protein-protein associations from low-throughput or high-throughput protein-protein interaction data
Measurement: association by data aggregation

Genes (2):
- AGT (angiotensinogen)
- SNTA1 (syntrophin alpha 1)
